Organism: Drosophila melanogaster
Source: FlyBase phenotype annotations (phenotypic class, or the anatomical structure affected)

Genes whose perturbation gives this phenotype (3):
- oc (ocelliless): oc<9> PMID:1997208
- sim (single-minded): sim<2> PMID:1997208
- sli (slit): sli<2> PMID:1997208

Phenotype: larval dorsal VUM motor neuron of abdominal 6 neuromere
Larval dorsal VUM motor neuron with its soma in the abdominal 6 neuromere. It forms type II synapses to a muscle cell of abdominal 6 dorsal acute muscle 3 and a muscle cell of abdominal 6 dorsal oblique muscle 5 and a muscle cell of abdominal 6 dorsal oblique muscle 2 and a muscle cell of abdominal 6 dorsal oblique muscle 1 and a muscle cell of abdominal 6 dorsal transverse muscle 1 and a muscle cell of abdominal 6 dorsal oblique muscle 4 and a muscle cell of abdominal 6 dorsal acute muscle 2 and a muscle cell of abdominal 6 lateral longitudinal muscle 1 and a muscle cell of abdominal 6 dorsal acute muscle 1 and a muscle cell of abdominal 6 dorsal oblique muscle 3.
Identifier: FBbt:00002245
Synonyms: A6 A1-7 MNISN-II; A6 dorsal VUM MN; abdominal 6 A1-7 MNISN-II; abdominal 6 dorsal VUM MN; abdominal 6 dorsal VUM motor neuron; abdominal 6 VUM1 neuron
Parent terms: is a larval abdominal 6 neuron; is a larval A1-7-innervating dorsal VUM motor neuron
